Organism: Xenopus laevis
Source: Gene Ontology annotations
Aspect: molecular function
Evidence codes: IEA electronic annotation; ISS sequence or structural similarity

Genes annotated directly (1):
- mettl16.L (methyltransferase 16, RNA N6-adenosine L homeolog): enables, IEA; ISS

GO term: U6 snRNA (adenine(43)-N6)-methyltransferase activity
Catalysis of the reaction: adenosine in U6 snRNA + S-adenosyl-L-methionine = H+ + N(6)-methyladenosine in U6 snRNA + S-adenosyl-L-homocysteine.
Identifier: GO:0120048
Synonyms: U6 snRNA m(6)A methyltransferase activity
Parent terms: is a snRNA methyltransferase activity
